Organism: Homo sapiens
Source: Harmonizome dataset DisGeNET Gene-Disease Associations
Set type: disease
Association: gene-disease associations curated from genetic association studies
Measurement: genetic association by data aggregation from genome-wide association and other genetic association studies

Genes (11):
RBM45, HLA-DRB1, HLA-DPB1, HLA-C, PLXNA2, RTL1, HLA-DQA1, CD274, CRYAB, MLANA, PDCD1

Gene set: Ophthalmia, Sympathetic
Link: https://www.disgenet.org/browser/0/1/0/C0029077
